Gene set: PMC3196718__F4
Species: Homo sapiens
Database: Harmonizome dataset PFOCR Pathway Figure Associations 2024
Description: Network of upregulated genes in C2C12 cells treated with rhBMP2 and rhBMP7 using the STRING 9.0 pathway analyzer (Pathway Figure Optical Character Recognition, )
Study: PMC3196718
Link: https://pfocr.wikipathways.org/figures/PMC3196718__F4.html
Set type: pathway
Association: protein-pathway associations extracted from figures in published literature
Measurement: association by literature curation

Genes (27):
NOS3, NKD2, DKK1, CFDP1, CREB1, GLIS1, ID2, FOXO4, PLOD1, KAZALD1, ECSIT, DAAM1, BAD, GLIS3, SIRT1, AXIN1, ID1, LRP6, POSTN, AKT1, SMAD1, WNT3A, VANGL2, GRN, HTRA1,
CTNNB1, ID3
